Organism: Mus musculus
Source: CellMarker 2.0
Tissue: Adipose tissue
Condition: normal

Marker genes (11):
- Cd44 (CD44 antigen): experiment (PMID 24171341)
- Ptprc (protein tyrosine phosphatase receptor type C): experiment (PMID 24989653)
- Pecam1 (platelet/endothelial cell adhesion molecule 1): experiment (PMID 24989653)
- Itgb1 (integrin beta 1 (fibronectin receptor beta)): reported as CD29; experiment (PMID 24171341)
- Lin: experiment (PMID 23430356)
- Eng (endoglin): reported as CD105; experiment (PMID 24989653)
- Cd34 (CD34 antigen): experiment (PMID 24989653)
- CD271: experiment (PMID 23430356)
- Thy1 (thymus cell antigen 1, theta): reported as CD90; experiment (PMID 24989653)
- Ly6a (lymphocyte antigen 6 family member A): reported as Sca-1; experiment (PMID 23430356, 24726953)
- Aldh3a1 (aldehyde dehydrogenase family 3, subfamily A1): experiment (PMID 29104736)

Cell type: Adipose-derived stem cell, Adipose tissue
Cell Ontology: CL:0000034
Papers: Adipogenic and osteogenic differentiation of Lin(-)CD271(+)Sca-1(+) adipose-derived stem cells. Molecular and cellular biochemistry 2013 (PMID 23430356) | [Experimental study on transfection of pleiotrophin gene into adipose-derived stem cells of mice]. Zhongguo xiu fu chong jian wai ke za zhi = Zhongguo xiufu chongjian waike zazhi = 2013 (PMID 24171341) | Fat depot-specific gene signature and ECM remodeling of Sca1(high) adipose-derived stem cells. Matrix biology : journal of the International Society for Matrix Biology 2014 (PMID 24726953) | [Effects of mouse adipose-derived stem cell conditioned medium on the apoptosis of keratinocytes induced by thermal injury in vitro]. Zhonghua shao shang za zhi = Zhonghua shaoshang zazhi = Chinese journal of burns 2014 (PMID 24989653) | Aldehyde dehydrogenase activity helps identify a subpopulation of murine adipose-derived stem cells with enhanced adipogenic and osteogenic differentiation potential. World journal of stem cells 2017 (PMID 29104736)
